# Bexarotene

Organism: Homo sapiens
Source: DSigDB
Evidence: ChEMBL activity

Targets (4):
- RXRA (retinoid X receptor alpha)
- KAT2A (lysine acetyltransferase 2A): Potency 6309.6 nM
- NR1H3 (nuclear receptor subfamily 1 group H member 3)
- BLM (BLM RecQ like helicase): Potency 68049.6 nM
